head twisted
Caenorhabditis elegans, WormBase phenotype annotations

The anterior end (which typically includes the anterior sensilla, pharynx and all muscles that are innervated by the nerve ring)of the body appears distorted, usually due to uncharacteristic winding.

Identifier: WBPhenotype:0000454
Parent terms: is a head morphology variant

Genes whose perturbation gives this phenotype (1):
- aptf-2 (Transcription factor aptf-2): (allele) WB:WBVar00241237
